Relations of Homo sapiens MS4A14 in curated interaction databases, through Pathway Commons

MS4A14 interacts with CDIPT (IntAct/BioGRID) [PMID 32296183]; CLDN19 (IntAct/BioGRID) [PMID 32296183]; GIMAP5 (IntAct/BioGRID) [PMID 32296183]; SEC22A (IntAct/BioGRID) [PMID 32296183]; TMEM54 (IntAct/BioGRID) [PMID 32296183]; TMEM86B (IntAct/BioGRID) [PMID 32296183].